Organism: Canis lupus familiaris
Source: Gene Ontology annotations
Aspect: biological process
Evidence codes: IBA biological aspect of ancestor; IEA electronic annotation; ISS sequence or structural similarity

Genes annotated directly (3):
- PCK1 (phosphoenolpyruvate carboxykinase 1): involved in, IBA; IEA
- LPIN3 (lipin 3): involved in, IBA; IEA
- PRKCI (protein kinase C iota): involved in, IBA; IEA

Genes annotated directly: involved in, IEA (28):
- GSK3A (glycogen synthase kinase 3 alpha)
- INHBB (inhibin subunit beta B)
- RAB31 (RAB31, member RAS oncogene family)
- POU4F2 (POU class 4 homeobox 2)
- USF1 (upstream transcription factor 1)
- LPIN2 (lipin 2)
- OTOP1 (otopetrin 1)
- SYAP1 (synapse associated protein 1)
- INSIG2 (insulin induced gene 2)
- IRS2 (insulin receptor substrate 2)
- IRS1 (insulin receptor substrate 1)
- CAPN10 (calpain 10)
- PCK2 (phosphoenolpyruvate carboxykinase 2, mitochondrial)
- PIK3R2 (phosphoinositide-3-kinase regulatory subunit 2)
- EPRS1 (glutamyl-prolyl-tRNA synthetase 1)
- INPP5K (inositol polyphosphate-5-phosphatase K)
- PARP1 (poly(ADP-ribose) polymerase 1)
- TRIB3 (tribbles pseudokinase 3)
- MTOR (mechanistic target of rapamycin kinase)
- INSIG1 (insulin induced gene 1)
- PDPK1 (3-phosphoinositide dependent protein kinase 1)
- ZFP36L1 (ZFP36 ring finger protein like 1)
- SLC2A4 (solute carrier family 2 member 4)
- TBC1D4 (TBC1 domain family member 4)
- GPLD1 (glycosylphosphatidylinositol specific phospholipase D1)
- GOT1 (glutamic-oxaloacetic transaminase 1)
- SLC25A33 (solute carrier family 25 member 33)
- LPIN1 (lipin 1)

Genes annotated directly: involved in, IBA (6):
- DENND4C (DENN domain containing 4C)
- PKLR (pyruvate kinase L/R)
- PKM (pyruvate kinase M1/2)
- PRKCZ (protein kinase C zeta)
- RPS6KB1 (ribosomal protein S6 kinase B1)
- TRARG1 (trafficking regulator of GLUT4 (SLC2A4) 1)

Genes annotated directly: involved in, ISS (5):
- BGLAP (bone gamma-carboxyglutamate protein)
- PPARG (peroxisome proliferator activated receptor gamma)
- RAB10 (RAB10, member RAS oncogene family)
- RAB13 (RAB13, member RAS oncogene family)
- RAB8A (RAB8A, member RAS oncogene family)

Further genes annotated to more specific terms (35):
- AKT3 (AKT serine/threonine kinase 3)
- APC (APC regulator of WNT signaling pathway)
- APPL1 (adaptor protein, phosphotyrosine interacting with PH domain and leucine zipper 1)
- C2CD5 (C2 calcium dependent domain containing 5)
- CAV2 (caveolin 2)
- DNAI1 (dynein axonemal intermediate chain 1)
- FER (FER tyrosine kinase)
- FOXC2 (forkhead box C2)
- FOXO1 (forkhead box O1)
- FOXO4 (forkhead box O4)
- GRB10 (growth factor receptor bound protein 10)
- GRB14 (growth factor receptor bound protein 14)
- GSK3B (glycogen synthase kinase 3 beta)
- HRAS (HRas proto-oncogene, GTPase)
- IGF1R (insulin like growth factor 1 receptor)
- INS (insulin)
- INSR (insulin receptor)
- INSRR (insulin receptor related receptor)
- IRS4 (insulin receptor substrate 4)
- LOC100856339 (phosphatidylinositol 3-kinase regulatory subunit gamma)
- MAPK1 (mitogen-activated protein kinase 1)
- MTCL2 (microtubule crosslinking factor 2)
- NDEL1 (nudE neurodevelopment protein 1 like 1)
- PDK2 (pyruvate dehydrogenase kinase 2)
- PDK4 (pyruvate dehydrogenase kinase 4)
- PIK3R1 (phosphoinositide-3-kinase regulatory subunit 1)
- RAF1 (Raf-1 proto-oncogene, serine/threonine kinase)
- RARRES2 (retinoic acid receptor responder 2)
- SHC1 (SHC adaptor protein 1)
- SOCS7 (suppressor of cytokine signaling 7)
- SOS1 (SOS Ras/Rac guanine nucleotide exchange factor 1)
- SOS2 (SOS Ras/Rho guanine nucleotide exchange factor 2)
- STXBP4 (syntaxin binding protein 4)
- ZDHHC7 (zinc finger DHHC-type palmitoyltransferase 7)
- ZNF106 (zinc finger protein 106)

GO term: cellular response to insulin stimulus
Any process that results in a change in state or activity of a cell (in terms of movement, secretion, enzyme production, gene expression, etc.) as a result of an insulin stimulus. Insulin is a polypeptide hormone produced by the islets of Langerhans of the pancreas in mammals, and by the homologous organs of other organisms.
Identifier: GO:0032869
Parent terms: is a response to insulin; is a cellular response to peptide hormone stimulus
Child terms with annotated genes: insulin receptor signaling pathway (40); glucose import in response to insulin stimulus (2)
